Organism: Homo sapiens
Source: Harmonizome dataset Pathway Commons Protein-Protein Interactions
Set type: interacting protein
Association: protein-protein associations from low-throughput or high-throughput protein-protein interaction data
Measurement: association by data aggregation

Genes (476):
GNAI2 ATP6V1G1 ATG7 SMC4 TNFAIP3 VPS29 PLS1 TRIM28 RASL11A VAV2 VAPB IPCEF1 RAPGEF4 GOSR1 UBC ANXA7 TM9SF1 USE1 XPOT DUSP3 VAMP8 SEC23A ARHGAP35 PHB2 ELMO3
RAB5A VPS33B PSEN1 RABAC1 GRB2 CANX CACYBP TRAPPC3 TRRAP SEPTIN11 SPTBN1 TAP2 COMMD3 WASF2 ATP6V1D SGK3 RAB10 VPS4B PKN2 MAP2K4 GOPC PRAF2 STOML2 SDF4 AP1G1
SEPTIN14 SNPH VPS4A RTN3 RAB1A MARK2 TLN1 EHD1 SNX3 PPP1CA ARHGEF10L STARD5 RAB21 EIF2B4 PIK3R1 RAB18 SNX2 USP9X STXBP2 RAP1GDS1 PGAM5 GOLPH3 KIF5B LRP10 PRKAG1
TRIM24 EPS8L3 GLYR1 PPP4R3A OSBPL10 UBB CNPY3 ULK3 SPECC1L SEPTIN2 SNAP23 MAPRE1 AIDA PIK3C2B VIPAS39 STXBP3 BLOC1S6 RAB11B ARCN1 MAD2L1 RMND1 ANXA3 HCFC1 PLEKHH1 VAC14
SEPTIN8 PLEK2 MYOF ZWINT DGKK TPX2 RAB14 RAB5B RAB9A BET1 SNX1 MAPK7 DCTN2 DOCK5 SHB URGCP USH1C RANBP17 SCAMP2 TOM1 KIF4A SIGMAR1 GRIPAP1 ASAH1 AP2B1
IQGAP2 BAZ1B KIF2A TJP2 DYNC1LI2 MVP RAN CDC42BPB COPG1 GOLIM4 VTA1 CHD4 GNAS SLC30A9 STAMBPL1 CFL1 GDI2 TBC1D4 BCAP29 CHMP1B RIPK1 TP53BP2 NUP50 RHOA CDC5L
PIN1 RIF1 ARL8A RSU1 WASL STX5 SEL1L PPP5C ATP6V0C GAA CHD3 ERGIC1 BCAP31 ANKRD11 SH3RF2 COPB2 ANXA11 FRMPD3 DNMBP SCFD2 HSPA1B TLN2 WASHC2A PITPNB STAG1
MAP2K3 SKP1 GOSR2 RAP2B NIBAN2 ARL1 ZWILCH ANXA9 LCK STX4 VAMP7 ASPSCR1 VAPA CSNK1A1 ATM SMAD4 PHB1 CDK5 SCARB2 PDCD6IP SCAMP3 RABL3 STX12 USP8 SCP2
ERLIN1 ARL2 TMED10 ADRM1 EXOC2 STAT1 STX17 ARL6IP1 RINT1 STAM GPRC5A RAB17 VPS35 ATP6V1E1 SEC61B SYK PTK2 PLEKHF2 PLEKHA2 STEAP3 RAB8A PDS5A RAB33B STX3 FLOT1
RSF1 SEC61A1 RAB43 IQGAP3 ACTN4 RAP1A RABL6 SEC31A COG4 SYNJ2BP SYNE2 UHRF1 RAB7A COPB1 FGD4 BAZ1A ANXA4 BCCIP EXOC3 VPS16 DNM2 SEPTIN7 CPNE1 COPE SEPTIN10
ADAM10 PPP1R7 AP1M2 CAB39 VPS18 RALA EXOC5 VASP NRAS ILKAP VPS25 RHOT1 ARAP1 ECSIT DYNC1H1 GSK3B SLC25A33 RAB3GAP1 TJP1 EXOC1 CLTC RPS3A EHD4 PLEKHA5 RHEB
STX18 NUDC EPHA2 ANXA1 ZFYVE1 PPP1CB CDK1 DOCK1 DOCK6 CHP1 ERGIC3 SFT2D3 PTP4A1 ATG5 AP2A1 PPP2CA RAB13 STARD10 GBF1 RAB19 PPM1A OTUD7B SCAMP1 NRBP1 CTNNB1
RACK1 LMO7 KLC1 PLA2G4B DYNC1I2 RABEP1 CLTA KIF1A VTI1A SNF8 LGMN IST1 RRAS2 GNA11 PRKAR2A NSF CDC42 TAGLN2 SNX4 AHNAK CDK4 DIDO1 ACOT11 STX16 ANXA5
MCM2 PRKDC PPP1R9B ARF1 CASK KLC2 GIGYF2 ATP6V1H LAMP1 EXOC4 ARHGAP8 NAPG ATP6V1B2 AKT1S1 CHMP1A SNX12 TEC EPB41L2 SMC1A GNAI3 PLEKHA7 RHOT2 MYO7B SACM1L BLOC1S5
ATP6V0D1 TXLNG TAP1 XPO7 MAPK14 EXOC7 MAPK8IP3 EIF2B3 PLIN3 AGK HOOK1 CENPV EGFR HTT ANXA6 BIN1 RAB5C DGKQ RALB CCND1 IQGAP1 RAB23 FLNB EIF2B2 FNBP1L
TRAPPC4 ATP6V1C1 COG3 AP3D1 CPNE3 MAPK8 SCFD1 PLEC RIMS1 RANBP1 DST CTNND1 ANXA2 CISD2 SEC22B PDS5B PDCD6 EXOC8 HLA-C SMC3 KLC4 XPO4 UCHL3 RBX1 KIF20B
SMC2 TXLNA SNX14 KIFC1 VAMP3 CADPS2 RACGAP1 EIF2B1 EXOC6 CDIPT JAK1 EPS8L2 EPS8 RPS6KA5 DCTN3 TNFAIP8 CSNK2A2 PRKCD CHMP2A MOSPD2 SWAP70 LIN7C LRCH4 GNB1 EIF2B5
VPS28 SNX5 ARF4 VPS33A OSBP SMAD2 VPS26A NCAPG CNN2 ATP6V1A ATP6V1C2 EIF2D LGR5 TFRC MYH9 SEPTIN9 CALR VPS51 MAPK3 PLEKHG3 VPS36 GNAI1 PTPN1 RAB2A ACAP2
SAR1A RAC1 NSMCE3 PDCD4 MAPKAPK3 CKAP5 ZFPL1 HGS ZW10 ABR PITPNA PRKAB1 RANGAP1 DIAPH1 RAB6A VPS37B COPZ1 STAT3 MAPK1 PLA2G4A RAB35 UNC93B1 CHMP5 MTOR SNX13
ERLIN2

Set: CCDC50
coiled-coil domain containing 50. This gene encodes a soluble, cytoplasmic, tyrosine-phosphorylated protein with multiple ubiquitin-interacting domains. Mutations in this gene cause nonsyndromic, postlingual, progressive sensorineural DFNA44 hearing loss. In mouse, the protein is expressed in the inner ear during development and postnatal maturation and associates with microtubule-based structures. This protein may also function as a negative regulator of NF-kB signaling and as an effector of epidermal growth factor (EGF)-mediated cell signaling. Alternative splicing results in multiple transcript variants encoding distinct isoforms. [provided by RefSeq, Oct 2008] (NCBI Entrez Gene Database, 152137)
Link: http://www.ncbi.nlm.nih.gov/gene/152137
